Organism: Danio rerio
Source: Alliance of Genome Resources disease annotations
Evidence codes: IEA electronic annotation; TAS traceable author statement

Associated genes (260):
- mef2ca: implicated via orthology, IEA based on mef-2 (Cel)
- fxr2: implicated via orthology, IEA based on Fmr1 (Dme)
- ssbp2a: implicated via orthology, IEA based on Ssdp (Dme)
- brinp1: implicated via orthology, IEA based on Brinp1 (Mmu)
- scn1lab: implicated via orthology, IEA based on Scn1a (Mmu), Scn2a (Mmu)
- septin5a: implicated via orthology, IEA based on Septin4 (Dme)
- tshz3a: implicated via orthology, IEA based on Tshz3 (Mmu)
- dlg1b: implicated via orthology, IEA based on dlg1 (Dme)
- ihhb: marker via orthology, IEA based on IHH (Hsa)
- chd1: implicated via orthology, IEA based on Chd1 (Dme)
- nrxn1b: implicated via orthology, IEA based on NRXN1 (Hsa), Nrx-1 (Dme), Nrxn1 (Mmu), Nrxn1 (Rno), nrx-1 (C
- cntnap1: implicated via orthology, IEA based on Nrx-IV (Dme)
- efr3a: implicated via orthology, IEA based on EFR3 (Sce)
- tafa3b: implicated via orthology, IEA based on Tafa3 (Mmu)
- htr2cl1: implicated via orthology, IEA based on 5-HT2B (Dme)
- syn3: implicated via orthology, IEA based on Syn3 (Mmu)
- kmt5c: implicated via orthology, IEA based on Hmt4-20 (Dme)
- mef2d (myocyte enhancer factor 2d): implicated via orthology, IEA based on mef-2 (Cel)
- tshz3b: implicated via orthology, IEA based on Tshz3 (Mmu)
- mbd5: implicated via orthology, IEA based on MBD5 (Hsa)
- arhgef10: implicated via orthology, IEA based on Arhgef10 (Mmu)
- nexmifa: implicated via orthology, IEA based on Nexmif (Mmu)
- pogzb: implicated via orthology, IEA based on Pogz (Mmu)
- scamp3: implicated via orthology, IEA based on Scamp (Dme)
- kdm2ab: implicated via orthology, IEA based on KDM2A (Hsa)
- cfl1: implicated via orthology, IEA based on tsr (Dme)
- ctnnb1: implicated via orthology, IEA based on Ctnnb1 (Mmu)
- slc9a6b: implicated via orthology, IEA based on Nhe3 (Dme)
- tph2: implicated via orthology, IEA based on Trhn (Dme)
- met: implicated via orthology, IEA based on Met (Mmu)
- nexmifb: implicated via orthology, IEA based on Nexmif (Mmu)
- baiap2a: implicated via orthology, IEA based on BAIAP2 (Hsa)
- bckdk (branched chain keto acid dehydrogenase kinase): implicated via orthology, IEA based on Bckdk (Mmu)
- abca3b: implicated via orthology, IEA based on Abca3 (Dme)
- shhb (sonic hedgehog signaling molecule b): marker via orthology, IEA based on SHH (Hsa)
- nrcama: implicated via orthology, IEA based on Nrcam (Mmu)
- aldh1l1: implicated via orthology, IEA based on ALDH1L1 (Hsa)
- slc9a6a: implicated via orthology, IEA based on Nhe3 (Dme)
- tcf20: implicated via orthology, IEA based on Tcf20 (Mmu)
- septin4b: implicated via orthology, IEA based on Septin4 (Dme)
- comtb: implicated via orthology, IEA based on COMT (Hsa)
- slc7a5: implicated, TAS (tup1b) PMID:33330465 | implicated via orthology, IEA based on Slc7a5 (Mmu)
- usp30: implicated via orthology, IEA based on USP30 (Hsa)
- pianp: implicated via orthology, IEA based on Pianp (Mmu)
- grin1b: implicated via orthology, IEA based on Grin1 (Mmu)
- ssbp3b: implicated via orthology, IEA based on Ssdp (Dme)
- nrxn2a: implicated via orthology, IEA based on Nrx-1 (Dme), Nrxn2 (Mmu), nrx-1 (Cel)
- lamc1: implicated via orthology, IEA based on LanB2 (Dme)
- nrxn2b: implicated via orthology, IEA based on Nrx-1 (Dme), Nrxn2 (Mmu), nrx-1 (Cel)
- tsc1b: implicated via orthology, IEA based on Tsc1 (Mmu)
- tsc1a (TSC complex subunit 1a): implicated via orthology, IEA based on Tsc1 (Mmu)
- eif4e1c: implicated via orthology, IEA based on CDC33 (Sce)
- cadm2b: implicated via orthology, IEA based on CADM2 (Hsa)
- necab2: implicated, TAS (s4301) PMID:35909444
- ptenb: implicated via orthology, IEA based on Pten (Mmu)
- kdm5bb: implicated via orthology, IEA based on Kdm5 (Dme)
- kmt5b: implicated via orthology, IEA based on Hmt4-20 (Dme)
- mapk1 (mitogen-activated protein kinase 1): implicated via orthology, IEA based on Mapk1 (Mmu)
- shank3b: implicated via orthology, IEA based on Shank3 (Mmu), shn-1 (Cel) | implicated, TAS (fdu201) PMID:29619162
- eif4ebp2: implicated via orthology, IEA based on Eif4ebp2 (Mmu)
- gad1a: marker via orthology, IEA based on Gad1 (Rno)
- taok2b: implicated via orthology, IEA based on Tao (Dme)
- bcl11aa: implicated via orthology, IEA based on BCL11A (Hsa)
- jakmip1 (janus kinase and microtubule interacting protein 1): implicated via orthology, IEA based on Jakmip1 (Mmu)
- scamp4: implicated via orthology, IEA based on Scamp (Dme)
- pdgfrb: implicated via orthology, IEA based on Pdgfrb (Mmu)
- shank3a: implicated via orthology, IEA based on Shank3 (Mmu), shn-1 (Cel)
- crebbpa: implicated via orthology, IEA based on Crebbp (Mmu)
- srsf11: marker via orthology, IEA based on SRSF11 (Hsa)
- pak1: implicated via orthology, IEA based on Pak (Dme)
- kdm5a: implicated via orthology, IEA based on Kdm5 (Dme)
- comta: implicated via orthology, IEA based on COMT (Hsa)
- tbx1: implicated via orthology, IEA based on Tbx1 (Mmu), org-1 (Dme)
- ptena: implicated via orthology, IEA based on Pten (Mmu)
- syn2a: implicated via orthology, IEA based on Syn2 (Mmu)
- mocos: implicated via orthology, IEA based on mocs-1 (Cel)
- htr2aa: implicated via orthology, IEA based on 5-HT2B (Dme)
- lrba: implicated via orthology, IEA based on rg (Dme), sel-2 (Cel)
- crebbpb: implicated via orthology, IEA based on Crebbp (Mmu)
- scn1laa: implicated via orthology, IEA based on Scn1a (Mmu)
- nbeab: implicated via orthology, IEA based on Nbea (Mmu), rg (Dme), sel-2 (Cel)
- dyrk1aa: implicated, TAS (krb1) PMID:29021890; TAS (krb1) PMID:31058587 | implicated via orthology, IEA based on DYRK1A (Hsa)
- cyfip1 (cytoplasmic FMR1 interacting protein 1): implicated via orthology, IEA based on CYFIP1 (Hsa) | marker via orthology, IEA based on CYFIP1 (Hsa)
- kdm5ba: implicated via orthology, IEA based on Kdm5 (Dme)
- eif4e1b: implicated via orthology, IEA based on CDC33 (Sce)
- hoxa1a: implicated via orthology, IEA based on HOXA1 (Hsa)
- ctnnd2b: implicated via orthology, IEA based on p120ctn (Dme)
- ash1l: implicated via orthology, IEA based on ash1 (Dme)
- septin5b: implicated via orthology, IEA based on Septin4 (Dme)
- eif4ea (eukaryotic translation initiation factor 4ea): implicated via orthology, IEA based on CDC33 (Sce), Eif4e (Mmu)
- cntnap3: implicated via orthology, IEA based on Nrx-IV (Dme)
- mef2ab: implicated via orthology, IEA based on mef-2 (Cel)
- wdfy3: implicated via orthology, IEA based on Wdfy3 (Mmu), bchs (Dme)
- cntnap2b: implicated via orthology, IEA based on CNTNAP2 (Hsa), Cntnap2 (Mmu), Cntnap2 (Rno), Nrx-IV (Dme)
- ext1a: implicated via orthology, IEA based on Ext1 (Mmu)
- scamp1: implicated via orthology, IEA based on Scamp (Dme)
- shank2a: implicated via orthology, IEA based on Shank2 (Rno), shn-1 (Cel)
- dscama: implicated via orthology, IEA based on Dscam1 (Dme)
- dlgap4b: implicated via orthology, IEA based on Dlgap4 (Mmu)
- lamc2: implicated via orthology, IEA based on LanB2 (Dme)
- tafa3a: implicated via orthology, IEA based on Tafa3 (Mmu)
- bcl11ab: implicated via orthology, IEA based on BCL11A (Hsa)
- grin1a: implicated via orthology, IEA based on Grin1 (Mmu)
- syngap1b (synaptic Ras GTPase activating protein 1b): implicated, TAS (tup1a) PMID:33330465
- caska: implicated via orthology, IEA based on CASK (Dme), lin-2 (Cel)
- en2b (engrailed homeobox 2b): implicated via orthology, IEA based on En2 (Mmu)
- cfl1l: implicated via orthology, IEA based on tsr (Dme)
- dnm2a: implicated via orthology, IEA based on shi (Dme)
- cadps2: implicated via orthology, IEA based on Cadps2 (Mmu)
- pogza (pogo transposable element derived with ZNF domain a): implicated via orthology, IEA based on Pogz (Mmu)
- arhgap32a: implicated via orthology, IEA based on Arhgap32 (Mmu)
- scamp2: implicated via orthology, IEA based on Scamp (Dme)
- dnm2b: implicated via orthology, IEA based on shi (Dme)
- htr2cl2: implicated via orthology, IEA based on 5-HT2B (Dme)
- gstm.1: implicated via orthology, IEA based on Gstm1 (Mmu)
- ap2s1: implicated, TAS (p199) PMID:38550987; TAS (hv1) PMID:38550987; TAS (p172) PMID:38550987
- scamp2l: implicated via orthology, IEA based on Scamp (Dme)
- ndst1b: implicated via orthology, IEA based on sfl (Dme)
- nrp2b: implicated via orthology, IEA based on Nrp2 (Mmu)
- en2a: implicated via orthology, IEA based on En2 (Mmu)
- chrnb2: implicated via orthology, IEA based on Chrnb2 (Mmu)
- arhgap32b: implicated via orthology, IEA based on Arhgap32 (Mmu)
- slc6a2: implicated via orthology, IEA based on DAT (Dme)
- htr2ab: implicated via orthology, IEA based on 5-HT2B (Dme)
- eif4ba: marker via orthology, IEA based on EIF4B (Hsa)
- katnal2: implicated, TAS (zf3701) PMID:35955524
- arid1b: implicated via orthology, IEA based on Arid1b (Mmu)
- agap1: implicated via orthology, IEA based on CenG1A (Dme)
- syn1: implicated via orthology, IEA based on Syn1 (Mmu)
- shank2b: implicated via orthology, IEA based on Shank2 (Mmu), Shank2 (Rno), shn-1 (Cel)
- ctnnd1 (catenin delta 1): implicated via orthology, IEA based on p120ctn (Dme)
- ahi1: implicated via orthology, IEA based on AHI1 (Hsa)
- mpp1: implicated via orthology, IEA based on lin-2 (Cel)
- dlg2 (discs large MAGUK scaffold protein 2): implicated via orthology, IEA based on dlg1 (Dme)
- nlgn1: implicated via orthology, IEA based on Nlg1 (Dme), Nlg2 (Dme), Nlg3 (Dme), Nlg4 (Dme), Nlgn1 (Mmu),
- ctnnb2: implicated via orthology, IEA based on Ctnnb1 (Mmu)
- slc6a4b: implicated via orthology, IEA based on Slc6a4 (Mmu)
- dnm1a: implicated via orthology, IEA based on shi (Dme)
- taok1a: implicated via orthology, IEA based on Tao (Dme)
- pdpk1b: implicated via orthology, IEA based on Pdk1 (Dme)
- vdra: implicated via orthology, IEA based on VDR (Hsa)
- rims2b: implicated via orthology, IEA based on Rim (Dme)
- lrfn2b: implicated via orthology, IEA based on Lrfn2 (Mmu)
- vdrb: implicated via orthology, IEA based on VDR (Hsa)
- aldh2.1: implicated via orthology, IEA based on alh-1 (Cel)
- nlgn4xb: implicated via orthology, IEA based on Nlg3 (Dme), Nlgn4l (Mmu), nlg-1 (Cel)
- pak2a: implicated via orthology, IEA based on Pak (Dme), Pak2 (Mmu)
- ube3a (ubiquitin protein ligase E3A): implicated via orthology, IEA based on Ube3a (Dme)
- nsfa: implicated via orthology, IEA based on Nsf (Mmu)
- lrfn2a: implicated via orthology, IEA based on Lrfn2 (Mmu)
- nrp2a: implicated via orthology, IEA based on Nrp2 (Mmu)
- rims2a: implicated via orthology, IEA based on Rim (Dme)
- gad1b: marker via orthology, IEA based on Gad1 (Rno)
- mef2cb: implicated via orthology, IEA based on mef-2 (Cel)
- mt-nd6: implicated via orthology, IEA based on mt-Nd6 (Mmu)
- ihha: marker via orthology, IEA based on IHH (Hsa)
- bdnf: marker via orthology, IEA based on BDNF (Hsa) | implicated via orthology, IEA based on Bdnf (Rno)
- htr2b: implicated via orthology, IEA based on 5-HT2B (Dme)
- dscaml1: implicated via orthology, IEA based on Dscam1 (Dme)
- tph1b: implicated via orthology, IEA based on Trhn (Dme)
- tph1a (tryptophan hydroxylase 1 (tryptophan 5-monooxygenase) a): implicated via orthology, IEA based on Trhn (Dme)
- gabrb3: implicated via orthology, IEA based on Gabrb3 (Mmu)
- prickle1b: implicated via orthology, IEA based on Prickle1 (Mmu)
- shank1: implicated via orthology, IEA based on shn-1 (Cel)
- frmd5b: implicated via orthology, IEA based on Frmd5 (Mmu)
- foxp2: implicated via orthology, IEA based on FOXP2 (Hsa)
- nlgn2a: implicated via orthology, IEA based on Nlg1 (Dme), Nlg2 (Dme), Nlg3 (Dme), Nlg4 (Dme), nlg-1 (Cel)
- brsk2b: implicated, TAS (zf3706) PMID:35754711
- nlgn3b: implicated via orthology, IEA based on Nlgn3 (Mmu)
- dlgap4a: implicated via orthology, IEA based on Dlgap4 (Mmu)
- pak2b: implicated via orthology, IEA based on Pak (Dme), Pak2 (Mmu)
- eif4bb: marker via orthology, IEA based on EIF4B (Hsa)
- aldh2.2: implicated via orthology, IEA based on alh-1 (Cel)
- aldh1a2 (aldehyde dehydrogenase 1 family, member A2): implicated via orthology, IEA based on alh-1 (Cel)
- chd8: implicated via orthology, IEA based on Chd8 (Mmu), kis (Dme)
- scamp5a: implicated via orthology, IEA based on Scamp (Dme)
- slc6a3: implicated via orthology, IEA based on DAT (Dme), SLC6A3 (Hsa)
- tmprss9: implicated via orthology, IEA based on Tmprss9 (Mmu)
- agap2: implicated via orthology, IEA based on CenG1A (Dme)
- trpc4b: implicated via orthology, IEA based on Trpγ (Dme)
- scgn: implicated, TAS (zf3193) PMID:36588101
- syn2b: implicated via orthology, IEA based on Syn2 (Mmu)
- znf280d: implicated via orthology, IEA based on row (Dme)
- chd9: implicated via orthology, IEA based on kis (Dme)
- nrxn3a: implicated via orthology, IEA based on Nrx-1 (Dme), nrx-1 (Cel)
- ndst2a (N-deacetylase/N-sulfotransferase (heparan glucosaminyl) 2a): implicated via orthology, IEA based on sfl (Dme)
- cul3b: implicated via orthology, IEA based on Cul3 (Dme)
- nsfb: implicated via orthology, IEA based on Nsf (Mmu)
- cntnap5b: implicated via orthology, IEA based on Nrx-IV (Dme)
- creb1b: implicated via orthology, IEA based on Creb1 (Rno)
- cadm2a: implicated via orthology, IEA based on CADM2 (Hsa)
- caskb (calcium/calmodulin dependent serine protein kinase b): implicated via orthology, IEA based on CASK (Dme), lin-2 (Cel)
- agap3: implicated via orthology, IEA based on CenG1A (Dme)
- sptan1: implicated via orthology, IEA based on α-Spec (Dme)
- nlgn2b: implicated via orthology, IEA based on Nlg1 (Dme), Nlg2 (Dme), Nlg3 (Dme), Nlg4 (Dme), nlg-1 (Cel)
- ext1b: implicated via orthology, IEA based on Ext1 (Mmu)
- creb1a (cAMP responsive element binding protein 1a): implicated via orthology, IEA based on Creb1 (Rno)
- tbr1a: implicated via orthology, IEA based on Tbr1 (Mmu)
- nlgn3a: implicated via orthology, IEA based on Nlg1 (Dme), Nlg2 (Dme), Nlg3 (Dme), Nlg4 (Dme), Nlgn3 (Mmu),
- rims3: implicated via orthology, IEA based on Rim (Dme)
- dlg1a: implicated via orthology, IEA based on dlg1 (Dme)
- dlg4b: implicated via orthology, IEA based on Dlg4 (Mmu), dlg1 (Dme)
- maoa: implicated via orthology, IEA based on MAOA (Hsa)
- tsc2: implicated via orthology, IEA based on Tsc2 (Mmu), Tsc2 (Rno)
- nrxn3b: implicated via orthology, IEA based on Nrx-1 (Dme), nrx-1 (Cel)
- arvcfa: implicated via orthology, IEA based on p120ctn (Dme)
- camk2a: implicated via orthology, IEA based on Camk2a (Mmu)
- ndst1a: implicated via orthology, IEA based on sfl (Dme)
- oprl1: marker via orthology, IEA based on OPRL1 (Hsa)
- vrk3 (VRK serine/threonine kinase 3): implicated via orthology, IEA based on Vrk3 (Mmu)
- nbeaa: implicated via orthology, IEA based on Nbea (Mmu)
- trpc1: implicated via orthology, IEA based on Trpγ (Dme)
- oprm1: implicated via orthology, IEA based on Oprm1 (Mmu) | marker via orthology, IEA based on OPRM1 (Hsa)
- dnm1b: implicated via orthology, IEA based on shi (Dme)
- ndst2b: implicated via orthology, IEA based on sfl (Dme)
- dyrk1ab: implicated via orthology, IEA based on DYRK1A (Hsa)
- naa15a: implicated via orthology, IEA based on NAT1 (Sce)
- slc25a12: marker via orthology, IEA based on SLC25A12 (Hsa)
- trpc4a: implicated via orthology, IEA based on Trpγ (Dme)
- sh3rf2: implicated via orthology, IEA based on Sh3rf2 (Mmu)
- dnm3a: implicated via orthology, IEA based on shi (Dme)
- mmp9: implicated via orthology, IEA based on MMP9 (Hsa)
- cntnap2a: implicated via orthology, IEA based on CNTNAP2 (Hsa), Cntnap2 (Mmu), Cntnap2 (Rno), Nrx-IV (Dme)
- kdm2aa: implicated via orthology, IEA based on KDM2A (Hsa)
- nrcamb: implicated via orthology, IEA based on Nrcam (Mmu)
- ap2a1: implicated, TAS (sa1907) PMID:38550987
- shha: marker via orthology, IEA based on SHH (Hsa)
- gstm.2: implicated via orthology, IEA based on Gstm1 (Mmu)
- eif4eb: implicated via orthology, IEA based on CDC33 (Sce), Eif4e (Mmu)
- itpr3: implicated via orthology, IEA based on Itpr3 (Mmu)
- elp2: implicated via orthology, IEA based on Elp2 (Mmu)
- cntnap5a: implicated via orthology, IEA based on Nrx-IV (Dme)
- mef2b: implicated via orthology, IEA based on mef-2 (Cel)
- nrxn1a: implicated via orthology, IEA based on NRXN1 (Hsa), Nrx-1 (Dme), Nrxn1 (Mmu), Nrxn1 (Rno), nrx-1 (C
- tbr1b: implicated via orthology, IEA based on Tbr1 (Mmu)
- cfl2 (cofilin 2 (muscle)): implicated via orthology, IEA based on tsr (Dme)
- itga4: implicated via orthology, IEA based on ITGA4 (Hsa)
- slc6a4a: implicated via orthology, IEA based on Slc6a4 (Mmu)
- chd2: implicated via orthology, IEA based on Chd1 (Dme)
- rims1b: implicated via orthology, IEA based on Rim (Dme)
- chd6: implicated via orthology, IEA based on kis (Dme)
- arvcfb: implicated via orthology, IEA based on p120ctn (Dme)
- taok3a: implicated via orthology, IEA based on Tao (Dme)
- prickle1a: implicated via orthology, IEA based on Prickle1 (Mmu)
- baiap2b: implicated via orthology, IEA based on BAIAP2 (Hsa)
- nr3c2: implicated, TAS (ct867) PMID:31398340
- csde1: implicated via orthology, IEA based on Unr (Dme)
- trpc5a: implicated via orthology, IEA based on Trpγ (Dme)
- fmr1: implicated, TAS (hu2787) PMID:24681195 | implicated via orthology, IEA based on Fmr1 (Dme), Fmr1 (Mmu), Fmr1 (Rno)
- kcnd3: implicated via orthology, IEA based on KCND3 (Hsa)
- zgc:162239: implicated via orthology, IEA based on Septin4 (Dme)
- wdr75: implicated via orthology, IEA based on NAN1 (Sce)
- mbd6: implicated via orthology, IEA based on MBD6 (Hsa)
- denr: implicated via orthology, IEA based on TMA22 (Sce)
- septin4a (septin 4a): implicated via orthology, IEA based on Septin4 (Dme)
- nlgn4xa: implicated via orthology, IEA based on Nlg1 (Dme), Nlg2 (Dme), Nlg3 (Dme), Nlg4 (Dme), Nlgn4l (Mmu)
- mef2aa: implicated via orthology, IEA based on mef-2 (Cel)
- dlg3: implicated via orthology, IEA based on dlg1 (Dme)
- taok2a: implicated via orthology, IEA based on Tao (Dme)
- pdpk1a: implicated via orthology, IEA based on Pdk1 (Dme)

Further genes annotated to more specific terms (110):
- adsl (adenylosuccinate lyase)
- aldoaa (aldolase, fructose-bisphosphate A a)
- aldoab (aldolase, fructose-bisphosphate A b)
- aldob (aldolase, fructose-bisphosphate B)
- aldoca (aldolase, fructose-bisphosphate C, a)
- aldocb (aldolase, fructose-bisphosphate C, b)
- ank2a (ankyrin 2a, neuronal)
- ank2b (ankyrin 2b, neuronal)
- asphd2 (aspartate beta-hydroxylase domain containing 2)
- atxn2l (ataxin 2 like)
- c4b (complement C4B (Chido/Rodgers blood group))
- cacna1c (calcium voltage-gated channel subunit alpha1 C)
- cacna1da (calcium voltage-gated channel subunit alpha1 Da)
- cacna1db (calcium voltage-gated channel subunit alpha1 Db)
- cacna1fa (calcium voltage-gated channel subunit alpha1 Fa)
- cacna1fb (calcium voltage-gated channel subunit alpha1 Fb)
- cacna1sa (calcium voltage-gated channel subunit alpha1 Sa)
- cacna1sb (calcium voltage-gated channel subunit alpha1 Sb)
- caprin1a (cell cycle associated protein 1a)
- caprin1b (cell cycle associated protein 1b)
- ccl38.1 (chemokine (C-C motif) ligand 38, duplicate 1)
- ccl38.6 (chemokine (C-C motif) ligand 38, duplicate 6)
- cdipt (CDP-diacylglycerol--inositol 3-phosphatidyltransferase (phosphatidylinositol synthase))
- coro1a (coronin 1A)
- coro1b (coronin, actin binding protein, 1B)
- coro1ca (coronin 1Ca)
- coro1cb (coronin 1Cb)
- coro6 (coronin 6)
- dab1a (DAB adaptor protein 1a)
- dab1b (DAB adaptor protein 1b)
- disc1 (DISC1 scaffold protein)
- doc2a (double C2 domain alpha)
- doc2b (double C2-like domains, beta)
- foxp1a (forkhead box P1a)
- foxp1b (forkhead box P1b)
- gabra2a (gamma-aminobutyric acid type A receptor subunit alpha2a)
- gabra4 (gamma-aminobutyric acid type A receptor subunit alpha4)
- gabra5 (gamma-aminobutyric acid type A receptor subunit alpha5)
- gabrb1 (gamma-aminobutyric acid type A receptor subunit beta1)
- gabrb2a (gamma-aminobutyric acid type A receptor subunit beta2a)
- gabrb2b (gamma-aminobutyric acid type A receptor subunit beta2b)
- gabrr2a (gamma-aminobutyric acid type A receptor subunit rho2a)
- gabrr2b (gamma-aminobutyric acid type A receptor subunit rho2b)
- glo1 (glyoxalase 1)
- grm8a (glutamate metabotropic receptor 8a)
- grm8b (glutamate metabotropic receptor 8b)
- grna (granulin a)
- grnb (granulin b)
- hrasa (HRas proto-oncogene, GTPase a)
- hrasb (HRas proto-oncogene, GTPase b)
- hspd1 (heat shock protein family D (Hsp60) member 1)
- il6 (interleukin 6 (interferon, beta 2))
- jarid2a (jumonji and AT-rich interaction domain containing 2a)
- jarid2b (jumonji and AT-rich interaction domain containing 2b)
- kcnq3 (potassium voltage-gated channel subfamily Q member 3)
- kctd10 (potassium channel tetramerization domain containing 10)
- kctd13 (potassium channel tetramerization domain containing 13)
- kdm4c (lysine demethylase 4C)
- kif3b (kinesin family member 3B)
- kmt2e (lysine methyltransferase 2E)
- lamb1a (laminin subunit beta 1a)
- lamb1b (laminin subunit beta 1b)
- mapk3 (mitogen-activated protein kinase 3)
- mecp2 (methyl CpG binding protein 2)
- mhc2d8.45b1 (major histocompatibility complex class II d8.45b1)
- mhc2dab (major histocompatibility complex class II DAB gene)
- mhc2dbb (major histocompatibility complex class II DBB gene)
- mhc2dcb (major histocompatibility complex class II DCB gene)
- mhc2dgb (major histocompatibility complex class II DGB gene)
- mtr (5-methyltetrahydrofolate-homocysteine methyltransferase)
- nf1a (neurofibromin 1a)
- nf1b (neurofibromin 1b)
- nomo (nodal modulator)
- nova2 (NOVA alternative splicing regulator 2)
- ntrk2a (neurotrophic tyrosine kinase, receptor, type 2a)
- ntrk2b (neurotrophic tyrosine kinase, receptor, type 2b)
- pax6a (paired box 6a)
- pax6b (paired box 6b)
- pecam1a (platelet and endothelial cell adhesion molecule 1a)
- pecam1b (platelet and endothelial cell adhesion molecule 1b)
- pik3cg (phosphatidylinositol-4,5-bisphosphate 3-kinase, catalytic subunit gamma)
- ppp4ca (protein phosphatase 4, catalytic subunit a)
- ppp4cb (protein phosphatase 4, catalytic subunit b)
- ptchd1 (patched domain containing 1)
- rapgef4a (Rap guanine nucleotide exchange factor 4a)
- rapgef4b (Rap guanine nucleotide exchange factor 4b)
- reln (reelin)
- rph3aa (rabphilin 3A homolog (mouse), a)
- rpl10 (ribosomal protein L10)
- rpp25a (ribonuclease P/MRP subunit p25, a)
- rpp25b (ribonuclease P/MRP subunit p25, b)
- setdb1a (SET domain bifurcated histone lysine methyltransferase 1a)
- setdb1b (SET domain bifurcated histone lysine methyltransferase 1b)
- tanc1b (tetratricopeptide repeat, ankyrin repeat and coiled-coil containing 1b)
- tanc2a (tetratricopeptide repeat, ankyrin repeat and coiled-coil containing 2a)
- tanc2b (tetratricopeptide repeat, ankyrin repeat and coiled-coil containing 2b)
- tbx16 (T-box transcription factor 16)
- tlcd3ba (TLC domain containing 3Ba)
- tlcd3bb (TLC domain containing 3Bb)
- tmlhe (trimethyllysine hydroxylase, epsilon)
- tnfa (tumor necrosis factor a (TNF superfamily, member 2))
- tnfaip1 (tumor necrosis factor, alpha-induced protein 1 (endothelial))
- tnfb (tumor necrosis factor b (TNF superfamily, member 2))
- tufm (Tu translation elongation factor, mitochondrial)
- vamp2 (vesicle-associated membrane protein 2)
- vldlr (very low density lipoprotein receptor)
- ypel1 (yippee-like 1)
- ypel2a (yippee-like 2a)
- ypel2b (yippee-like 2b)
- ypel3 (yippee-like 3)

Disease: autism spectrum disorder
A pervasive developmental disorder that is a spectrum of psychological conditions. The disease has symptom widespread abnormalities of social interactions and communication, has symptom severely restricted interests and has symptom highly repetitive behavior.
Identifier: DOID:0060041
Synonyms: ASD; Autism Spectrum Disorders
Parent terms: is a pervasive developmental disorder
Child terms with annotated genes: Asperger syndrome (2); intellectual developmental disorder with autistic features and language delay, with or without seizures (3); autistic disorder (136)
